error-prone translesion synthesis
Gallus gallus, Gene Ontology annotations

The conversion of DNA-damage induced single-stranded gaps into large molecular weight DNA after replication by using a specialized DNA polymerase or replication complex to insert a defined nucleotide across the lesion. This process does not remove the replication-blocking lesions and causes an increase in the endogenous mutation level. For example, in E. coli, a low fidelity DNA polymerase, pol V, copies lesions that block replication fork progress. This produces mutations specifically targeted to DNA template damage sites, but it can also produce mutations at undamaged sites.

Identifier: GO:0042276
Synonyms: mutagenic PRR
Parent terms: is a translesion synthesis
Aspect: biological process
Evidence codes: IBA biological aspect of ancestor; IEA electronic annotation; ISS sequence or structural similarity

Genes annotated directly (8):
- MAD2L2 (mitotic arrest deficient 2 like 2): involved in, ISS
- POLE2 (DNA polymerase epsilon 2, accessory subunit): involved in, IBA
- POLH (DNA polymerase eta): involved in, IEA
- POLK (DNA polymerase kappa): involved in, IBA; IEA
- POLQ (DNA polymerase theta): involved in, IEA
- PRIMPOL (primase and DNA directed polymerase): involved in, IEA; ISS
- REV1 (REV1, DNA directed polymerase): involved in, IEA; IBA
- REV3L (REV3 like, DNA directed polymerase zeta catalytic subunit): involved in, IBA; IEA
